# POM34

Organism: Saccharomyces cerevisiae
Source: YeastEnrichr library PPI Hubs BioGRID 2018
Set type: interaction partners of the named gene

Genes (54):
ASM4 BFR1 BSD2 CCR4 CSG2 CUE1 DHH1 ELO2 ELO3 ERV29 GCR1 GLE1 GPI8 GSF2 HEK2 KAP95 MEX67 MLP1 MLP2 NAB2 NDC1 NIC96 NSP1 NUP116 NUP157
NUP159 NUP170 NUP188 NUP192 NUP42 NUP82 NUP84 PHO85 PHO86 POM152 PRM1 RTN1 SAC3 SCP160 SHR3 SNL1 SRP54 SSC1 STE24 TEF1 TPO1 UIP3 WHI3 YEF3 YET1
YHL042W YHR140W YOP1 YPC1
